Organism: Macaca mulatta
Source: Gene Ontology annotations
Aspect: biological process
Evidence codes: IBA biological aspect of ancestor; IEA electronic annotation

Genes annotated directly (2):
- ATP7A (ATPase copper transporting alpha): involved in, IBA; IEA
- ATP7B (ATPase copper transporting beta): involved in, IBA

Genes annotated directly: involved in, IEA (4):
ANKRD9, CCDC22, ARF1, CP

GO term: intracellular copper ion homeostasis
A homeostatic process involved in the maintenance of a steady state level of copper ions within a cell.
Identifier: GO:0006878
Synonyms: cellular copper ion homeostasis
Parent terms: is a intracellular monoatomic cation homeostasis; is a copper ion homeostasis
